Relations of Homo sapiens MAEL in MSigDB transcription factor motif sets, through Pathway Commons

MAEL has its expression controlled by MAX; MYB; MYC; MYCN; SP1.